# succinate-CoA ligase complex (ADP-forming)

Organism: Saccharomyces cerevisiae S288C
Source: Gene Ontology annotations
Aspect: cellular component
Evidence codes: IBA biological aspect of ancestor; NAS non-traceable author statement

A heterodimeric enzyme complex, composed of an alpha and beta chain, most usually found in (but not limited to) bacteria. Functions in the TCA cycle, hydrolyzing succinyl-CoA into succinate and CoA, thereby forming ATP.

Genes annotated directly (2):
- LSC1 (succinate--CoA ligase (GDP-forming) subunit alpha): part of, NAS PMID:9874242; IBA
- LSC2 (succinate--CoA ligase (GDP-forming) subunit beta): part of, NAS PMID:9874242

Identifier: GO:0009361
Synonyms: succinyl-CoA synthetase, ADP-forming
Parent terms: is a succinate-CoA ligase complex
